# M16.55

Organism: Homo sapiens
Source: BloodGen3 blood transcription modules
Method: co-expression across 16 blood transcriptome conditions

Genes (40):
ANKRD17 ANP32CP ATP10D BAGE2 CELF1 DTNBP1 EXOSC1 FLJ30092 FLJ34047 ING5 IRAG1 LOC642267 LOC643423 LOC644043 LOC644474 LOC651881 LOC728895 LOC729602 MAGED4B HS.432352 HS.445239 HS.473548 HS.544017 HS.560946 HS.561307 HS.562039 NBPF1 NDUFS2 OR2AG1 OR3A4P PHYKPL
RAPGEF1 SCAND2P SON SPAG9 TMEM176B WDR97 WIPF2 WNK1 ZNF384

Module aggregate: A15
